Organism: Homo sapiens
Source: Harmonizome dataset GeneSigDB Published Gene Signatures
Set type: PubMedID
Association: gene-PubMedID associations by PubMedID of publication reporting gene signature
Measurement: association by data aggregation

Genes (29):
AXL, BMP2, CD44, CTNND2, DKK3, DLL3, EFCAB13, EFNA3, FZD6, ITGB1, ITGB5, MARK1, MET, OLIG2, PML, RAB22A, RAB27A, RAB32, RASAL2, RHOT2, SKIL, SMAD3, SMAD7, SOX11, SOX2,
SRC, TGFBI, TGFBR2, VEGFC

Gene set: 20145155-Table1
Study: PMID:20145155
Link: http://genesigdb.org/genesigdb/signaturedetail.jsp?signatureId=20145155-Table1
